Organism: Homo sapiens
Source: Enrichr library Rare Diseases GeneRIF Gene Lists
Set type: genes associated with a disease
Resource: https://www.ncbi.nlm.nih.gov/gene/about-generif

Genes (51):
ACE, ANGPT2, CCM2, CTTN, EPHB4, EZR, FABP4, GLO1, HEG1, HLA-A, HLA-B, HLA-DRA, HLA-DRB1, ITGAV, ITGB1, ITGB1BP1, ITGB3, ITGB5, JUN, KLF2, KLF4, KRIT1, MAP3K3, MAPK1, MAPK3,
MIR425, MSN, NTRK1, PDCD10, PDGFA, PDGFB, PDGFRB, PTPA, PXN, RAP1A, RAP1GAP, RDX, RHOA, RHOB, RHOC, RIPOR1, SERPINI1, SGCE, SMURF1, SNX17, STK24, STK25, STK26, STRN, VEGFA,
ZPLD1

Gene set: Cerebral cavernous malformation
